# intracranial berry aneurysm 12

Organism: Rattus norvegicus
Source: Alliance of Genome Resources disease annotations
Evidence codes: IEA electronic annotation

An intracranial berry aneurysm that is characterized by rupture of an intracranial aneurysm, an outpouching or sac-like widening of a cerebral artery, leads to a subarachnoid hemorrhage, a sudden-onset disease that can lead to severe disability and death and that has material basis in heterozygous mutation in the THSD1 gene on chromosome 13q14.

Associated genes (1):
- Thsd1 (thrombospondin type 1 domain containing 1): implicated via orthology, IEA based on THSD1 (Hsa)

Identifier: DOID:0080975
Synonyms: ANIB12
Parent terms: is a intracranial berry aneurysm
